Transcription factor: ZNF679 (zinc finger protein 679)
Species: Homo sapiens
Database: ChEA3 tissue library, all tissues
Content: genes co-expressed with the factor in samples of this tissue

Co-expressed genes (300):
KHDC1P1, PRAMEF27, PRAMEF9, HNRNPCL3, RP11-554D14.4, CTB-25J19.1, PRAMEF15, HNRNPCL2, LEUTX, PRAMEF6, RP11-88I21.1, ZSCAN5B, TPRX1, PRAMEF19, PRAMEF11, PRAMEF25, PRAMEF18, PRAMEF4, KLF17, DUXA, ZSCAN4, MBD3L3, PRAMEF14, TRIM53BP, PRAMEF5,
PRAMEF20, RP11-432M8.17, PRAMEF17, MBD3L2, PRAMEF22, ZNF735, ZNF280A, KHDC1L, MAJIN, C1DP4, TRIM53AP, RP11-321E2.13, BRDT, RP11-432M8.11, RFPL1, HNRNPCL1, C1DP2, RP11-366M4.19, SPMIP9, RP11-265D19.6, KHDC3L, PRAMEF12, FOXR1, RP11-1217F2.22, TRIM43B,
RFPL4A, TRIM43CP, FAM151A, CCNE1, AC005682.6, SSU72L5, TRIM51BP, ARGFX, DPPA5, SSU72L2, ZNF728, TRIM43, PABPN1L, SSU72L4, PRAMEF1, ZNF723, ATP1B3P1, PRSS58, RP11-432M8.8, RFPL2, ZNF705A, BIK, TRIM60, CCDC178, SSU72L6,
ALLC, RP11-561N12.2, IL17B, GIP, ZIM3, FIGLA, ACTL8, HNRNPCL4, RPL10L, CCNA1, TAS1R1, SPMAP2, KHDC1, H1-7, HDGFL1, RP11-257K9.8, SIAH1, DPPA3, TRIM49D1, PKD1L3, TRIM49D2, ATP5PBP7, H1-1, RFPL4B, DNMT1,
NLRP4, ZNF296, LYPD4, DPRX, KDM4E, CFAP58, OOEP, AURKC, OXT, TRIM53CP, NAA11, NLRP13, RBMY1A1, RP11-341D18.2, ZP4, ARL4D, H2AC1, BRD7P5, FMR1NB, TRIM49C, TRIM49, SOX15, AC009060.1, PDCL3, ZNF705G,
NANOGNB, FRG2C, TRIM49B, RHEBL1, TRIM75, ZNF479, PRR20C, FRG2B, MSRA, SAXO1, TSKS, PRR23D1, NPM2, DPPA2, DMRTB1, RBM46, EOLA2, TRIM61, SERTAD3, TCF24, MFSD2A, GDF9, NRBF2, TMEM92, H1-8,
RP11-795H16.2, NF1P9, TOPAZ1, FRAT2, TOR1B, VCX, CXorf49, CXorf49B, DCDC2, CNBD1, HIPK4, OR8G5, SNAPC2, ZNF705EP, PRR23D2, RP11-402P6.13, SLCO1B7, ZP2, DPPA3P2, OTX2, CCT6P4, GINS3, RP11-402P6.12, PARL, FAM9A,
COX4I2, VCX3B, TEX19, SLC6A5, AC008810.1, AL135745.1, FRG2, IGHVII-44-2, GATA6, AC004813.1, MFAP1, RP11-507K12.1, RP11-529J17.3, TLE6, GPATCH3, AC073333.1, CENPA, OR8G3, CABYR, SERTAD1, TUBB8P8, CCNB1, HTR3C, TRHR, TBC1D3P2,
ALPG, LRRC38, VENTXP3, GSC, RNF17, YPEL2, FAM90A12, PCP4L1, ASS1P11, HOMER2P1, TRIM51, MTCO1P42, TOPORS, RPL39P40, FAM90A24, TUBB8P6, ABCC6P1, HNRNPA3P7, RP11-429P3.2, AC026248.1, SSX2, TRPC7, NOC2LP1, YY1, CTB-134H23.2,
MTCO3P22, FBXO5, ARHGAP10, BAZ1A, ZNF668, SPMAP1, ATG14, CUL2, AXDND1, MASTL, YRDC, COX7B2, RP11-566K19.9, CDK7, TIMM8A, PPP1R2P10, MEIKIN, BZW1P2, EIF5, SSX4, SSX4B, OOSP2, TMEM31, THAP11, MT-ND1,
GPHA2, AKIRIN2, TUBB7P, TAFA3, SLC35E4, DDX10, AL136097.1, RFPL4AL1, NPIPB7, DUSP12, YPEL5, SRRM5, STIL, DLEU7, CNNM2, MTND4P35, SAP18, AC010091.1, RIIAD1, DBR1, GOLGA6L3P, SPANXN5, PHF13, MAD2L1BP, TUBB8P7,
NUFIP1, USP7, ELOA2, ANKRD62P1, BCL2L2-PABPN1, RPL36, LARP1B, RP11-244K5.6, ELOBP2, WDR47, TUBB8P11, KLHL15, SH2D4A, TOX2, GEMIN8P4, FAM90A25P, SETP21, CPEB1, GBX2, ZP1, HLA-F, AC226119.4, ZNHIT3, C10orf120, PPP1R3B
